Organism: Caenorhabditis elegans
Source: WormBase anatomy annotations

Genes expressed here (1):
- lin-29 (C2H2-type domain-containing protein;Zinc finger transcription factor lin-29): WBPaper00003403

Structure: se_male
Postembryonic seam hypodermal cells, make alae
Identifier: WBbt:0004724
Parent terms: is a male alae seam cell
